# RNA modification (GO:0009451)

Organism: Caenorhabditis elegans
Source: WormEnrichr library Coexpression Predicted GO Biological Process 2018
Set type: genes predicted for the term from their co-expression with genes already linked to it

Genes (165):
exos-4.2, msh-5, Y61A9LA.10, mlst-8, cas-2, coh-4, chl-1, him-1, rtel-1, Y48B6A.13, htp-3, tbck-1, npp-6, K02F3.12, fbf-2, ddl-3, spd-5, F44E7.4, imb-3, smgl-2, tsen-54, kars-1, chin-1, zipt-7.1, toe-1,
xpo-3, apc-1, iars-1, smg-3, Y53C12B.1, Y54E10A.11, him-3, drp-1, Y41C4A.9, ZK1127.5, K10C3.5, top-3A, clk-2, eri-1, rbd-1, qns-1, mut-14, Y48C3A.20, snpc-1.2, F56D2.2, mars-1, ints-2, dog-1, F25G6.9, wrn-1,
sart-3, gmps-1, pas-2, fkb-6, npp-9, ubh-4, iars-2, mtr-4, cdk-11.1, ego-1, cra-1, exo-1, tpp-2, nrde-1, mppb-1, rrf-3, dkc-1, polq-1, Y45F10D.7, rad-50, fars-1, tbcd-1, zyg-9, catp-6, mre-11,
got-2.1, exo-3, cku-70, tdpt-1, pold-1, npp-10, parn-1, mut-7, such-1, mtrf-1L, R05D3.12, algn-8, rod-1, msh-6, scc-1, skih-2, fcd-2, tim-1, ife-3, metl-1, xpa-1, immt-2, pole-1, ima-2, aspm-1,
spd-1, drh-3, K12D12.5, fib-1, aap-1, mog-7, F52C12.2, nos-1, hpr-17, egl-45, rpn-5, vars-1, fzo-1, smc-4, rsa-2, shq-1, K05C4.5, F52C6.3, msh-2, elpc-1, acl-11, C11D2.4, puf-8, natb-1, thoc-2,
F26F2.7, klp-19, npp-14, xpb-1, rha-2, zwl-1, met-2, glh-2, smgl-1, parg-1, ani-2, sdha-2, atl-1, top-3B, C17G10.1, R74.7, prg-1, disl-2, prde-1, rpl-11.1, cep-1, nol-10, hira-1, erfa-3, cec-10,
nud-1, puf-12, nol-9, pgap-1, dna-2, sep-1, dis-3, prmt-5, tufm-2, nmy-2, nsun-5, ddb-1, gtf-2H4, atad-3, npp-15
